ZBTB38 (zinc finger and BTB domain containing 38)
Homo sapiens, ChEA3 tissue library, colon

Content: genes co-expressed with the factor in samples of this tissue

Co-expressed genes (300):
ATP11B, ARFGEF1, SPTBN1, CHD9, FNDC3A, NRIP1, DNAJC13, ARFGEF2, PTPRK, DMXL1, VPS13C, MECOM, RPS6KA3, ROCK2, ASH1L, RALGAPA2, ERBIN, SEMA5A, TBL1XR1, PTBP3, BRD10, GOLGA4, SH3D19, FRYL, BLTP1,
SPG11, DICER1, ARHGAP21, EEA1, NIPBL, ATP10B, TASOR, BMP2K, SLC35F5, CASK, PANK3, LMBRD2, SOS2, SCAF11, KIF13A, ARHGAP5, ATP8B1, CEP350, VPS13D, DLG1, RALGAPA1, KIAA0232, UBR2, DNAJC3, PHKB,
SETD2, LTN1, AFDN, TRIP12, GNAQ, ANKRD12, STRN, AKAP9, EHF, IQGAP1, TRIP11, EPS15, ZNF33A, BIRC6, TRIM2, AKAP11, ECPAS, STXBP5, NCOA2, DIAPH2, NCOR1, USP24, IBTK, CCSER2, RC3H1,
CRYBG1, SNX13, FCHO2, GAB1, EDEM3, DENND4C, UTP14C, ATP8A1, BRWD3, SETX, TM9SF3, PRKAA1, MAP3K2, ZKSCAN1, KMT2C, EFCAB14, CRYBG3, PBRM1, CCDC186, RALGAPB, ZC3H11A, AFF4, SLC25A46, RB1CC1, VPS54,
USF3, TMF1, PDZD8, EEIG2, SACK1B, XIAP, MAN2A1, RAB22A, KTN1, IQGAP2, XRN1, MACF1, CEMIP2, CFTR, BOD1L1, RNF19A, NDUFS1, SYNE2, SECISBP2L, SLC30A9, RASA2, ZNF91, CCND2, RAPGEF5, KIF5B,
NBR1, DUSP16, KLF3, FOXO3, ARHGAP42, CD2AP, SYNJ2, RASA1, SOS1, ATF7IP, PURA, ANKRD28, ATE1, PCMTD1, PHACTR2, XK, BIVM-ERCC5, PFKFB2, MAGI3, AHNAK, GOLIM4, PPM1A, USP12, LNX2, SERINC5,
KMT2E, ARHGEF12, PGGT1B, SH3BGRL2, SMARCA2, PTPRD, GCC2, HERC1, UBN2, MYO1E, DGKH, FNBP1L, NSD3, SLC38A1, LNPEP, SHROOM3, TMEM168, INO80D, DYRK1A, GOLGB1, PRLR, MED13, PLCH1, FBXO34, PHF3,
KDM7A, RAB11FIP1, RAPGEF2, POF1B, TUT7, LATS1, TRIO, SMC5, TTC3, PPARA, HIPK1, ZFP91, SLC25A24, ETS2, FGD6, EIF4G3, ZNF644, GPBP1L1, KDM5A, PPP2R3A, PLCB4, CLINT1, MYB, SCAF8, ERAP1,
LPP, DOCK1, AFTPH, PIK3CA, ATP1B1, BAZ2B, ITSN2, LY75-CD302, APC, ERLIN2, MLH3, AGFG1, PIK3C2A, SEC24A, DSG2, SYNJ2BP, RSBN1, CNOT1, WWP1, FMN1, SLC35A3, IFNK, FARP2, FERMT1, INPP4B,
MON2, SP1, CTNND1, MYO5B, PPP1CB, UTRN, HOOK1, RNF138P1, CD24, RAB3GAP2, PLCE1, CTNNB1, RP11-225N10.3, FNIP2, ITGAV, MAP4K3, ARFGEF3, RSF1, SCYL2, BLTP3B, CSNK1G3, PRELID2, DDX17, NBAS, EML4,
CNTN3, VPS8, SEMA3C, DYRK2, APAF1, MAML2, DSP, ATP7B, LCOR, USP16, VWA8, SLAIN2, DYNC1LI2, TRAK2, HIPK3, FAM114A1, TRAPPC10, MORC3, SYTL2, RP11-144O23.22, MBNL1, ACAP2, NF1, LNPK, SKIL,
CASD1, MICAL2, SNX19, PATJ, PCGF5, MKLN1, HIVEP1, GALNT1, ANKHD1, PRKCA, PARD3B, ZNF462, USP54, KDM4C, GFPT1, HEATR5B, ADD3, HECTD1, KCTD20, ZNF189, CREBL2, BPNT2, JAG1, AP1G1, MYO9A
